Organism: Homo sapiens
Source: Human Phenotype Ontology gene annotations

Genes with this phenotype in their diseases (1):
- BMPER (BMP binding endothelial regulator): diaphanospondylodysostosis (OMIM:608022)

Phenotype: Absent in utero rib ossification
Lack of formation and mineralization of the ribs in utero.
Identifier: HP:0006615
Synonyms: Absent rib calcification in utero
Parent terms: is a Abnormal rib ossification
